# Chromosome 18

Organism: Sus scrofa
Source: miEAA, miRBase Chromosomes mature

microRNAs (17):
ssc-miR-129b, ssc-miR-148a-3p, ssc-miR-148a-5p, ssc-miR-182, ssc-miR-183, ssc-miR-196b-3p, ssc-miR-196b-5p, ssc-miR-29a-3p, ssc-miR-29a-5p, ssc-miR-29b, ssc-miR-335, ssc-miR-4337, ssc-miR-490-3p, ssc-miR-490-5p, ssc-miR-671-3p, ssc-miR-671-5p, ssc-miR-96-5p
